# lymphocyte activation involved in immune response

Organism: Gallus gallus
Source: Gene Ontology annotations
Aspect: biological process
Evidence codes: IEA electronic annotation

A change in morphology and behavior of a lymphocyte resulting from exposure to a specific antigen, mitogen, cytokine, chemokine, cellular ligand, or soluble factor, leading to the initiation or perpetuation of an immune response.

Genes annotated directly (1):
- NFKBIZ (NFKB inhibitor zeta): involved in, IEA

Further genes annotated to more specific terms (32):
A0A8V0YIQ0, IFNA3, CD244, RNF8, MYB, A0A8V0Y5L9, LOC121106526, KMT2A, IL10, LOC100858177, NBN, CD74, A0A8V0XN35, GATA3, HSPD1, IFNKL1, TBX21, MTOR, A0A8V0YIF6, SEMA6D, KIAA1841, STAT4, A0A8V0Y5K4, EOMES, IFNW1,
LOC776018, ENTPD7, PLXNA1, LOC768614, STX11, TREM2, IRF4

Identifier: GO:0002285
Parent terms: is a leukocyte activation involved in immune response; is a lymphocyte activation
Child terms with annotated genes: T cell activation involved in immune response (27); B cell activation involved in immune response (17); natural killer cell activation involved in immune response (12)
